normal histone acetylation during vegetative growth
Schizosaccharomyces pombe, PomBase single-locus phenotype annotations

A cellular process phenotype observed in the vegetative growth phase of the life cycle in which histone acetylation is normal (i.e. indistinguishable from wild type).

Identifier: FYPO:0003221
Parent terms: is a normal histone modification during vegetative growth
Child terms with annotated genes: normal histone H3-K9 acetylation during vegetative growth (7); normal histone H3-K14 acetylation during vegetative growth (4); normal histone H3-K18 acetylation at protein coding gene during vegetative growth (1); normal histone H3-K56 acetylation during vegetative growth (4); normal histone H4-K16 acetylation during vegetative growth (1)

Genes whose perturbation gives this phenotype (1):
- swd22 (Set1C-histone-H3K4 methyltransferase complex subunit Swd2): swd22delta (deletion, Western blot assay) PMID:24945319

Further genes annotated to more specific terms (10):
- alp13 (Clr6 histone deacetylase complex, chromodomain subunit Alp13/Eaf3)
- alp5 (chromatin-remodeling complex subunit Arp4)
- clr3 (class 2 histone deacetylase Clr3)
- gcn5 (SAGA complex histone acetyltransferase catalytic subunit Gcn5)
- hst4 (histone deacetylase, Sirtuin family, NAD-dependent Hst4)
- mlo3 (RNA-binding protein Mlo3)
- mst2 (histone acetyltransferase Mst2)
- pcf1 (histone H3-H4 chaperone, CAF assembly factor (CAF-1) complex subunit A Pcf1)
- set2 (histone lysine H3-K36 methyltransferase Set2)
- SPOM_SPAC1071.09C (putative DNAJC9 family protein)
